RNA-DNA hybrid ribonuclease activity
Dictyostelium discoideum, Gene Ontology annotations

Catalysis of the endonucleolytic cleavage of RNA in RNA-DNA hybrids to 5'-phosphomonoesters.

Identifier: GO:0004523
Synonyms: calf thymus ribonuclease H activity; ribonuclease H activity; RNase H activity
Parent terms: is a RNA endonuclease activity producing 5'-phosphomonoesters, hydrolytic mechanism
Aspect: molecular function
Evidence codes: IBA biological aspect of ancestor; IEA electronic annotation; ISS sequence or structural similarity

Genes annotated directly (2):
- DDB_G0277705 (hypothetical protein): enables, IEA; IBA
- rnaseh2a (RNase H2 subunit A): enables, IEA; ISS; IBA
